# Smooth Muscle Cell Aorta Mouse

Organism: Mus musculus
Source: Enrichr library CellMarker 2024
Set type: marker genes of a cell type
Resource: http://bio-bigdata.hrbmu.edu.cn/CellMarker/

Genes (9):
- Alpl (alkaline phosphatase, liver/bone/kidney)
- Cnn1 (calponin 1)
- Fabp4 (fatty acid binding protein 4, adipocyte)
- Myh11 (myosin, heavy polypeptide 11, smooth muscle)
- Pparg (peroxisome proliferator activated receptor gamma)
- Sox9 (SRY (sex determining region Y)-box 9)
- Tagln (transgelin)
- Lcp1 (lymphocyte cytosolic protein 1)
- Trpv4 (transient receptor potential cation channel, subfamily V, member 4)
